Organism: Homo sapiens
Source: GenCC gene-disease validity submissions

Genes (5):
- ATAD1 (ATPase family AAA domain containing 1): supportive (autosomal dominant, Orphanet) PMID:29390050
- GLRA1 (glycine receptor alpha 1): supportive (autosomal dominant, Orphanet) PMID:20301437
- GLRB (glycine receptor beta): supportive (autosomal dominant, Orphanet) PMID:20301437
- GPHN (gephyrin): supportive (autosomal dominant, Orphanet) PMID:20301437
- SLC6A5 (solute carrier family 6 member 5): supportive (autosomal dominant, Orphanet) PMID:20301437

Disease: hereditary hyperekplexia
Identifier: MONDO:0021022
